GO term: integrin alpha1-beta1 complex
Species: Gallus gallus
Database: Gene Ontology annotations
Description: An integrin complex that comprises one alpha1 subunit and one beta1 subunit.
Identifier: GO:0034665
Synonyms: alpha1-beta1 integrin complex; VLA-1 complex
Parent terms: is a integrin complex
Aspect: cellular component
Evidence codes: IBA biological aspect of ancestor; IEA electronic annotation

Genes annotated directly (2):
- ITGB1 (integrin subunit beta 1): part of, IEA
- ITGA1 (integrin subunit alpha 1): part of, IBA; IEA
